Organism: Homo sapiens
Source: CellMarker 2.0
Tissue: Embryo
Condition: normal

Marker genes (97):
- ADD3 (adducin 3): single-cell sequencing (PMID 27062923)
- ANKRD1 (ankyrin repeat domain 1): single-cell sequencing (PMID 27062923)
- PHLDB2 (pleckstrin homology like domain family B member 2): single-cell sequencing (PMID 27062923)
- GCKR (glucokinase regulator): single-cell sequencing (PMID 27062923)
- AMOTL1 (angiomotin like 1): single-cell sequencing (PMID 27062923)
- GATA6 (GATA binding protein 6): single-cell sequencing (PMID 27062923)
- CALCR (calcitonin receptor): single-cell sequencing (PMID 27062923)
- APOA1 (apolipoprotein A1): experiment (PMID 31435013); single-cell sequencing (PMID 27062923)
- PDGFRA (platelet derived growth factor receptor alpha): single-cell sequencing (PMID 27062923)
- PROS1 (protein S): single-cell sequencing (PMID 27062923)
- VIL1 (villin 1): single-cell sequencing (PMID 27062923)
- NOG (noggin): single-cell sequencing (PMID 27062923)
- OTX2 (orthodenticle homeobox 2): review (PMID 33647482); single-cell sequencing (PMID 27062923)
- IGF1 (insulin like growth factor 1): single-cell sequencing (PMID 27062923)
- ITIH5 (inter-alpha-trypsin inhibitor heavy chain 5): single-cell sequencing (PMID 27062923)
- DPP4 (dipeptidyl peptidase 4): single-cell sequencing (PMID 27062923)
- COL18A1 (collagen type XVIII alpha 1 chain): single-cell sequencing (PMID 27062923)
- VWA5A (von Willebrand factor A domain containing 5A): single-cell sequencing (PMID 27062923)
- CNIH3 (cornichon family AMPA receptor auxiliary protein 3): single-cell sequencing (PMID 27062923)
- TNIP3 (TNFAIP3 interacting protein 3): single-cell sequencing (PMID 27062923)
- TMEM88 (transmembrane protein 88): single-cell sequencing (PMID 27062923)
- PRCP (prolylcarboxypeptidase): single-cell sequencing (PMID 27062923)
- FGG (fibrinogen gamma chain): single-cell sequencing (PMID 27062923)
- MARCKS (myristoylated alanine rich protein kinase C substrate): single-cell sequencing (PMID 27062923)
- KIFAP3 (kinesin associated protein 3): single-cell sequencing (PMID 27062923)
- HMGCR (3-hydroxy-3-methylglutaryl-CoA reductase): single-cell sequencing (PMID 27062923)
- SYT13 (synaptotagmin 13): single-cell sequencing (PMID 27062923)
- GATA4 (GATA binding protein 4): experiment (PMID 31435013); single-cell sequencing (PMID 27062923)
- TMEM123 (transmembrane protein 123): single-cell sequencing (PMID 27062923)
- MTTP (microsomal triglyceride transfer protein): single-cell sequencing (PMID 27062923)
- SLCO2A1 (solute carrier organic anion transporter family member 2A1): single-cell sequencing (PMID 27062923)
- CDH11 (cadherin 11): single-cell sequencing (PMID 27062923)
- KIT (KIT proto-oncogene, receptor tyrosine kinase): single-cell sequencing (PMID 27062923)
- P3H1 (prolyl 3-hydroxylase 1): reported as LEPRE1; single-cell sequencing (PMID 27062923)
- MAP2K6 (mitogen-activated protein kinase kinase 6): single-cell sequencing (PMID 27062923)
- CAMK2D (calcium/calmodulin dependent protein kinase II delta): single-cell sequencing (PMID 27062923)
- FOXA2 (forkhead box A2): single-cell sequencing (PMID 27062923)
- CTSE (cathepsin E): single-cell sequencing (PMID 27062923)
- PAPSS1 (3'-phosphoadenosine 5'-phosphosulfate synthase 1): single-cell sequencing (PMID 27062923)
- FRZB (frizzled related protein): single-cell sequencing (PMID 27062923)
- NID1 (nidogen 1): single-cell sequencing (PMID 27062923)
- P4HA1 (prolyl 4-hydroxylase subunit alpha 1): single-cell sequencing (PMID 27062923)
- ID2 (inhibitor of DNA binding 2): single-cell sequencing (PMID 27062923)
- BMP6 (bone morphogenetic protein 6): single-cell sequencing (PMID 27062923)
- SMAD9 (SMAD family member 9): single-cell sequencing (PMID 27062923)
- FN1 (fibronectin 1): single-cell sequencing (PMID 27062923)
- RGS5 (regulator of G protein signaling 5): single-cell sequencing (PMID 27062923)
- FRMD6 (FERM domain containing 6): single-cell sequencing (PMID 27062923)
- DENND2C (DENN domain containing 2C): single-cell sequencing (PMID 27062923)
- GCNT3 (glucosaminyl (N-acetyl) transferase 3, mucin type): single-cell sequencing (PMID 27062923)
- CELA3B (chymotrypsin like elastase 3B): single-cell sequencing (PMID 27062923)
- SOX17 (SRY-box transcription factor 17): experiment (PMID 30692544)
- TRIM2 (tripartite motif containing 2): single-cell sequencing (PMID 27062923)
- ROBO1 (roundabout guidance receptor 1): single-cell sequencing (PMID 27062923)
- GNA13 (G protein subunit alpha 13): single-cell sequencing (PMID 27062923)
- CCAT1 (colon cancer associated transcript 1): single-cell sequencing (PMID 27062923)
- ABHD6 (abhydrolase domain containing 6, acylglycerol lipase): single-cell sequencing (PMID 27062923)
- PDPN (podoplanin): single-cell sequencing (PMID 27062923)
- EDEM1 (ER degradation enhancing alpha-mannosidase like protein 1): single-cell sequencing (PMID 27062923)
- PIK3R1 (phosphoinositide-3-kinase regulatory subunit 1): single-cell sequencing (PMID 27062923)
- GPR161 (G protein-coupled receptor 161): single-cell sequencing (PMID 27062923)
- RSPO3 (R-spondin 3): single-cell sequencing (PMID 27062923)
- FLRT3 (fibronectin leucine rich transmembrane protein 3): single-cell sequencing (PMID 27062923)
- PGM1 (phosphoglucomutase 1): single-cell sequencing (PMID 27062923)
- COL4A2 (collagen type IV alpha 2 chain): single-cell sequencing (PMID 27062923)
- CACHD1 (cache domain containing 1): single-cell sequencing (PMID 27062923)
- GASK1B (golgi associated kinase 1B): reported as FAM198B; single-cell sequencing (PMID 27062923)
- FST (follistatin): single-cell sequencing (PMID 27062923)
- CMBL (carboxymethylenebutenolidase homolog): single-cell sequencing (PMID 27062923)
- CARMIL1 (capping protein regulator and myosin 1 linker 1): reported as LRRC16A; single-cell sequencing (PMID 27062923)
- SALL1 (spalt like transcription factor 1): single-cell sequencing (PMID 27062923)
- CELA3A (chymotrypsin like elastase 3A): single-cell sequencing (PMID 27062923)
- SP8 (Sp8 transcription factor): single-cell sequencing (PMID 27062923)
- MYL4 (myosin light chain 4): single-cell sequencing (PMID 27062923)
- HNF4A (hepatocyte nuclear factor 4 alpha): single-cell sequencing (PMID 27062923)
- CADM1 (cell adhesion molecule 1): single-cell sequencing (PMID 27062923)
- NID2 (nidogen 2): single-cell sequencing (PMID 27062923)
- CERS6 (ceramide synthase 6): single-cell sequencing (PMID 27062923)
- POMC (proopiomelanocortin): single-cell sequencing (PMID 27062923)
- CPN1 (carboxypeptidase N subunit 1): experiment (PMID 31435013); single-cell sequencing (PMID 27062923)
- PITX2 (paired like homeodomain 2): single-cell sequencing (PMID 27062923)
- HNF1B (HNF1 homeobox B): single-cell sequencing (PMID 27062923)
- DEPDC7 (DEP domain containing 7): single-cell sequencing (PMID 27062923)
- SERPINE2 (serpin family E member 2): single-cell sequencing (PMID 27062923)
- ALDH1A1 (aldehyde dehydrogenase 1 family member A1): single-cell sequencing (PMID 27062923)
- RNASE1 (ribonuclease A family member 1, pancreatic): single-cell sequencing (PMID 27062923)
- HABP2 (hyaluronan binding protein 2): single-cell sequencing (PMID 27062923)
- COL4A1 (collagen type IV alpha 1 chain): single-cell sequencing (PMID 27062923)
- AMBN (ameloblastin): single-cell sequencing (PMID 27062923)
- BMP2 (bone morphogenetic protein 2): single-cell sequencing (PMID 27062923)
- DUSP4 (dual specificity phosphatase 4): single-cell sequencing (PMID 27062923)
- KCNJ16 (potassium inwardly rectifying channel subfamily J member 16): single-cell sequencing (PMID 27062923)
- CDH2 (cadherin 2): single-cell sequencing (PMID 27062923)
- GPC3 (glypican 3): single-cell sequencing (PMID 27062923)
- DYNLT3 (dynein light chain Tctex-type 3): single-cell sequencing (PMID 27062923)
- APOA2 (apolipoprotein A2): single-cell sequencing (PMID 27062923)
- PTK2B (protein tyrosine kinase 2 beta): single-cell sequencing (PMID 27062923)

Cell type: Primitive endoderm cell, Embryo
Cell Ontology: CL:0000223
Papers: Single-Cell RNA-Seq Reveals Lineage and X Chromosome Dynamics in Human Preimplantation Embryos. Cell 2016 (PMID 27062923) | Deconvolution of single-cell multi-omics layers reveals regulatory heterogeneity. Nature communications 2019 (PMID 30692544) | Reconstituting the transcriptome and DNA methylome landscapes of human implantation. Nature 2019 (PMID 31435013) | SSRE: Cell Type Detection Based on Sparse Subspace Representation and Similarity Enhancement. Genomics, proteomics & bioinformatics 2021 (PMID 33647482)
